HIV Infections
Homo sapiens, Enrichr library DisGeNET

Set type: genes associated with a disease
Resource: https://www.disgenet.org

Genes (805):
MMP2 RNASE1 PRNP KIR3DL2 NDUFA6 HMOX1 ZNF134 CD14 ITGAM SERPINB6 KIR2DS4 ISG20 FOXO3 SLC6A4 MIR155 GEM PSME1 GOLGB1 IGHV3OR16-7 HLA-B CDKN2A HERPUD1 PDSS1 PROM1 F2RL1
CHRNA4 NME2P1 IGHV3-69-1 AKT1 LBP NCAM1 CD53 TMED7 BCL10 DCAF1 AGFG2 GNE ARHGEF2 TMSB15B SLC6A3 ROBO3 EDN1 PRH2 RMDN3 CCL5 IFNG SLC1A3 MAPK1 LOC102723407 SOAT1
SEM1 PPARG ERVK-19 HSPA9 APOB BATF ARHGEF7 NUP153 RYR3 DUSP5 EPO PON3 EIF3B ARL14 IPO7 TIRAP LOC390714 AGRP RGPD2 ERVK-21 CXCR2 CD81 PSMA4 ALB RNF34
CHN1 NUP214 ADRB2 MAP3K11 ERVK-8 TP53 EGFR PDGFB PTPN5 VDR PSC ARHGDIB MDK TTF1 ARAP3 HSPB1 CXCR1 DNER CDH2 CCDC6 PDXP RHOF FREM1 ULK1 CCL22
SLPI PSMD7 FLNA CDX2 RBM8A IFNLR1 ERVK-22 CISH RAB11B APOL5 MIR122 STT3A CUL5 ODC1 ERVK-10 DRD4 BTLA ANXA6 CD8A DAP ADRA2B IL4 MCF2L RPE65 SOCS3
THBS1 ABCA1 CXCL8 RET NME4 CD300A GPR42 PPIB PLAAT4 ITGAE CD27 TMSB15A RRP8 CDA CD247 TSC2 EOMES TNF LOC105379528 DCC IL17A ERVK-25 EEF1A2 BRD2 CIITA
UBE2F APOL1 CYLD RPSA USF1 LYN PRPF8 CXCR6 PTGS2 IFNA2 GUSB ARHGAP4 PNPLA3 GPRC5C ENO1 CREB1 CCT3 MMP9 SERPINA1 TNPO3 ABCB1 HLA-E CD34 CCL4 TAC1
BST2 PNO1 G6PD CR2 FLT1 IL13RA2 ABCG2 ACSBG1 COPS6 TREX1 TMPRSS11D HLA-C PPP1R13B RTL1 BAG3 LAMB3 PTBP1 UGT1A1 IL6ST DLL1 CBFA2T2 CYP2D6 ERVK-6 PR@ UNG
CCL3L1 HAVCR2 TICAM2 GRAP2 LPIN1 CAP1 IFNL3 SFPQ MCOLN1 IL21 CXCL9 RNF2 TLR9 NOS2 TIMP1 DLG4 CLEC6A SYBU SLAMF1 IDH1 BCL2L1 CCNB1 JUND U2AF1 CEL
CRK ANXA2 CKAP4 TUBA1B ITGB2 TIMP4 ACKR3 ICAM1 SIGMAR1 CCL3 NEDD8 PAK3 APOA5 STIM1 HSP90AB1 IL1A SNAP25 TBC1D9 ITK HLA-DQB2 OGG1 DCTN6 YWHAE HLA-DRB6 NBN
NUCLEOLIN NUP98 POLE3 EIF2AK2 PDYN CYP2B6 GFAP TLR8 ILF3 PLEC HSPB3 MIP IL17D MUC5B NR3C1 CUL4A SYP LIPA KLRC2 PTK2B ABCC2 SHH HLA-DRB1 CD38 GRPEL1
IL17C PRB2 LGALS9 HIPK2 IFNL4 GAD1 ERVK-2 SARS1 MIR20A CD209 NLRX1 GNLY GOLPH3 TLR2 IL9 CCL20 MS4A1 ERVK-24 CLIC1 POLB PPP1R12C RAN TRBV20OR9-2 ERVK-12 RBMS3
BAX SLC2A4 HSPH1 CD28 DTX1 CYP3A5 FTO ERVK-20 CRHR2 IL1RN JUNB CCL4L1 IL5 FAP FUT1 ZFP57 KMT2E BLZF1 ERVW-1 KCNH2 ERVK-18 SRSF1 TAF9 POLDIP2 UVRAG
SIRT1-AS CCL19 BACH2 PSMD3 ACP3 ABO ZNRD2 BACE1 IL2 SEMA6A IL2RG TPPP UBASH3B MCM7 PAK2 CD1C CLEC4M RUMY2 PRM3 IL13 PSMA5 IGF2R CXCL10 IRF7 SLC11A1
BIRC2 SSTR4 KCNMA1 SKP2 CSF3 TAT CD86 CAMP MAZ TMEM132D PTPN11 CBLIF TLR4 PRDM1 BLNK CDC42 ODAM AHSA1 CCR6 GCLC PARP1 LTA4H TNFRSF18 FBL SLC9A6
GADD45A ERAP2 FKBP4 PLXNA2 PSMB4 TACR1 DTYMK ACTG1 HAMP IFNB1 GH1 PAK1 TNFRSF8 RTEL1 LEAP2 MT1JP MYBPH BRD4 PTCH1 WWOX TMED2 TRAF6 DSE PSMB6 RAPH1
LTB4R RENBP FCGR3A HLA-DQB1 KLRB1 CCT7 TSC1 LYZ STS TNC MBL2 STING1 HEXB KIR2DS1 IL27 F9 OPN1SW IDO1 ZBTB7A OR10A4 NCR3 ARHGDIA RPL17 VIPR1 APLNR
FADS2 FOXP3 PAF1 IL1B EXT1 CTSB ITGAL TP63 LAMC2 PAEP TIMP2 ABCC4 PDCD1LG2 EIF4EBP1 POLR1H TRIM22 DRD3 CXCL12 IL23A PSIP1 YY1 FAS LPAR2 SLAMF6 DDIT3
ADAR PDCD7 RBM45 BIRC3 PLA2G4A IL7 SRRM2 ICAM3 CD83 HSPB2 UGCG SLC1A2 CYP2A6 HP PKN1 POMC ALYREF S100B NUP88 TMED7-TICAM2 ARL4C OCLN PTBP2 PRF1 FKBP5
RNF7 PIK3R1 CDR3 TLR3 MT-CO2 PSMD9 DRAM1 MTDH ENPEP ZC3H12A PYCARD TACR3 RABEPK ADRA1D EIF6 KRT20 APOA1 EMP1 LNPEP RAB4A MT1E KPNB1 NCR2 FCGR3B APOE
ACKR1 LAG3 ERVK-7 EZH2 VCAM1 GDE1 FHIT PPIA DLG1 SOCS1 NR1I2 PON1 MIR21 CCR2 ITIH4 BED GATA3 FOS ERVK-9 PSMD8 GNAO1 LDLR CYP1A2 TRIM5 AICDA
KHDRBS1 KIR3DL1 TGFB1 EMG1 CYMD CXCL13 CD4 APOBEC3G PTPRC CTAA1 CX3CL1 PRRT2 MAPK9 DNAJC7 HLA-DPB1 RBP4 SUGP1 CDK2 HDGF TAS2R38 SPP1 INSRR PKLR FUT2 HMGB1
ENTPD1 GLS CSF2 TK1 SRF CD68 SIRT1 PECAM1 PRDM6 PSMA6 KLRD1 EDNRA GLUL MIR125A RANBP1 UBE2B APP HACD1 CASP3 CACUL1 CD47 CEBPB RIGI TCN1 PDGFA
IL18 MBL3P GPT ARTN ESAT ADAM11 SOD2 BCL6 CD40 SPATA2 HSPE1 APOBEC3B CCNO ALK PSMC3 MLANA ILF2 MAN1A1 ADRA1A FUCA1 LCK PML ALLC NOS1 UGT2B7
CD69 CLEC7A SEC14L2 PSMD13 JUN TLR7 TRPV1 ABCE1 APOC3 CD3G LEP CXCR5 GLI2 ERVW-4 ATN1 NFKB1 PSME3 SF3A3 PDLIM7 NR1H3 NKX2-1 IFI16 CD19 FCGR1A ERVK-11
RAG2 CTLA4 IRF3 TK2 NAT2 CCT5 NEIL1 LRPPRC IL2RA WNT5A ARMH1 FCER2 CX3CR1 MYC CCL2 CMPK2 IRF1 GPRC5D CD9 CRP CTNND2 HLA-A GLB1 PSMC5 GC
CCR3 ZNF398 TMED1 CHP1 MAPK14 SLCO1B1 SERPINA13P EBNA1BP2 SCD5 STAT1 SORBS1 CXCL11 CYP3A4 HNF1A GATA4 PDCD1 HBA2 DPP4 HSPD1 SRY NHERF1 NRSN1 USP14 F13A1 MMP1
PTN IFI27 CPSF6 IL7R LRP2 BMPR2 B3GAT1 HLA-G CYP2C19 FABP2 GJA1 SAMHD1 IL23R FRA18B NOG DYRK1A PRKN ANOS1 CFLAR PELI1 HCP5 IL16 TNFSF10 HSPA4 TNFRSF1A
HIF1A PSMB10 FASLG BRAF SNRPD3 DHPS SNCA LGALS1 LTBR HRAS CXCR4 KIR3DS1 CDKN1B IL6 APOBEC3F IGH PSME4 CMPK1 ATG12 MDM2 FGF21 HFE CDKN1A FGF2 LEPR
PLA2G7 IGHV3-75 CCL4L2 RANBP2 DUSP1 CCL28 CD40LG SLC29A1 RNF19A NCAPG2 BRS3 PSMD6 RMDN1 TFRC CDK9 CCR5 PRDX3 B2M IFNA1 LPA RAB32 COX8A IL3 EIF4A1 HDAC6
CD36 ORAI1 HBA1 GHR BCL2 RNF24 SRSF9 HEXA CTSD CD274 HSP90AA1 GFI1 PSME2 OPRM1 LAIR1 OPRK1 PVALB CCL11 IFNA13 TNFSF9 ABCB6 FGFR4 NR4A3 CCNT1 ACOT1
RMDN2 GPNMB NCOR2 IL22 FOSB IL4R NUTF2 LANCL1 PIK3R2 ITPA HLA-DRB9 IGHG3 STAT3 CCL7 GPX3 CXCR3 CD160 NT5E SLC2A1 MIR125B1 IL10 LBR CNOT1 IL15 GZMB
CD80 MGMT AIMP2 IL17RB GTF3A
